multi-multicellular organism process
Homo sapiens, Harmonizome dataset GO Biological Process Annotations 2015

A multicellular organism process which involves another multicellular organism of the same or different species. (Gene Ontology, GO_0044706)

Link: http://amigo.geneontology.org/amigo/term/GO:0044706
Set type: biological process

Genes (118):
ACR ADCYAP1 ADIPOR2 ADM ADRA2A ADRA2B ADRA2C AGT AMBP AQP2 AQP4 AVP AVPR1A B4GALT1 BCL2 BYSL CAD CD38 CLDN4 CLIC5 COL16A1 COMT CORIN CREBRF CRH
CRHBP CRHR1 DBH DDO DHODH DMRTA1 DRD1 DRD5 EDDM3A ENDOU EPN1 EPYC ETS1 FOS FOSB FOSL1 FOSL2 FSHB FUOM GIP GNAQ GNRH1 GRIN1 HEXB HFE
HPGD HSD11B2 IDO1 IGF2 IGFBP2 IL1RN IL4 INSL4 LEP LNPEP MAFF MBD2 NAMPT NCOA1 NPAS1 NPAS3 NPPA NR3C1 NRK OVGP1 OXT OXTR P2RX1 PAPPA PGF
PLA2G4C PPP1R1B PRL PRLHR PSG1 PSG11 PSG2 PSG3 PSG4 PSG5 PSG6 PSG7 PSG9 PTEN PTGFR PTHLH RAMP2 RARA RLN1 RLN2 SCGB1A1 SEMG1 SMCP SPHK1 STAT5A
STAT5B STS SULT1E1 TAC1 TAC3 TBXT TEAD3 TFCP2L1 TGFB1 TGFB3 THBD THRA THRB TNP2 UCN UCP2 UMPS UPRT
